Disease: Hypertryptophanemia
Species: Homo sapiens
Database: Orphanet rare diseases and associated genes
Description: A rare inborn error of metabolism characterized by congenital hypertryptophanemia and hyperserotonemia. Patients are typically asymptomatic, although developmental delay, intellectual disability, and behavioral abnormalities, among others, have been reported in association.
Identifier: ORPHA:2224
Parent terms: is a Disorder of tryptophan metabolism

Associated genes (1):
- TDO2 (tryptophan 2,3-dioxygenase): disease-causing germline mutation(s), PMID:28285122
